Organism: Drosophila melanogaster
Source: Gene Ontology annotations
Aspect: molecular function
Evidence codes: IDA direct assay; IEA electronic annotation

Genes annotated directly (1):
- shams (shams): enables, IDA (has input N; part of negative regulation of Notch signaling pathway) PMID:23754965; IDA (has input N; part of negative regulation of Notch signaling pathway) PMID:30169771; IEA

GO term: UDP-D-xylose:beta-D-glucoside alpha-1,3-D-xylosyltransferase activity
Catalyzes the reaction: UDP-alpha-D-xylose + [protein with EGF-like domain]-3-O-(beta-D-glucosyl)-L-serine = UDP + [protein with EGF-like domain]-3-O-(alpha-D-xylosyl-(1->3)-beta-D-glucosyl)-L-serine.
Identifier: GO:0140563
Parent terms: is a UDP-xylosyltransferase activity
